Neoplasm, Residual
Homo sapiens, Harmonizome dataset DisGeNET Gene-Phenotype Associations

Link: https://www.disgenet.org/browser/0/1/0/C0242596
Set type: phenotype
Association: gene-phenotype associations curated from genetic association studies
Measurement: genetic association by data aggregation from genome-wide association and other genetic association studies

Genes (298):
ABCB1, ABCC1, ABCG2, ABL1, ACIN1, ADAMTS2, ADGRE2, ADGRE5, AFDN, ALB, ALCAM, ALK, AMACR, ANGPT2, ANP32B, APC, APCDD1, ARHGEF1, ARR3, ASPG, B2M, BAALC, BCL2, BCL2L12, BCR,
BCS1L, BRAF, BTK, C16orf82, CACNG2, CALM1, CALM2, CALM3, CALR, CAMKMT, CASP8AP2, CASR, CASZ1, CBFB, CCL4, CCND1, CCR5, CCR7, CD160, CD19, CD200, CD22, CD24, CD27, CD33,
CD34, CD38, CD58, CD6, CD81, CD86, CD99, CDKN1C, CDKN2A, CDKN2B, CDO1, CDX2, CEBPA, CEBPZ, CHGA, CHRNA3, CIRSR, CLEC12A, CNTNAP1, CREBBP, CRLF2, CSF2, CSF3, CTLA4, CXADR,
CYP27B1, DCX, DDC, DEK, DIABLO, DIO2, DLAT, DLL1, DNMT3A, DNMT3B, DSG3, EBI3, EFS, EIF4E, ELL, ELN, EPHB2, ERBB2, ERG, ESR1, ETFA, ETV5, ETV6, EVPL, EWSR1,
FASLG, FAT1, FBXW7, FHIT, FLT3, FLT3LG, FN1, FUS, FUT4, GATA1, GATA4, GDE1, GEM, GNL3, GUCY2C, GZMB, HDAC9, HHLA1, HLF, HOXD11, ICAM1, ID4, IDH1, IDH2, IFNA1,
IFNA13, IFNA2, IGH, IGK, IKZF1, IL15, IL18R1, IL2, IL3, IL3RA, IL7R, ITGA5, ITGAL, ITGAM, ITGAX, ITGB1, JAK2, KAT6A, KCNJ5, KIR2DL1, KIR2DL5A, KIR2DS1, KIR3DL1, KIR3DL2, KIT,
KLK3, KLRC1, KMT2A, KRAS, KRIT1, KRT20, LEF1, LETMD1, LMLN, LOC102723407, LOC102724971, MAP2K7, MAPK1, MBD5, MCL1, MDK, MDM4, MECOM, MLLT1, MLLT3, MME, MRC1, MRPL28, MS4A1, MSH3,
MSMB, MST1, MTTP, MUC1, MYC, MYCN, MYD88, MYH11, NCAM1, NCR1, NDUFS4, NGF, NLRP1, NOL3, NOTCH1, NPEPPS, NPM1, NR1I3, NRP1, NT5E, NTF3, NUP214, NUP98, NUTM1, NXT1,
OPN1LW, OPN1SW, OPRK1, P2RY8, PAG1, PASD1, PBX1, PCBP4, PDGFRB, PEA15, PGP, PHOX2B, PIK3CA, PIK3CB, PIK3CD, PIK3CG, PKHD1, PLAG1, PML, PRAM1, PRAME, PRKAR1A, PRKCA, PROS1, PSAT1,
PSIP1, PSMB6, PTEN, PTPA, PTPN11, PTPRC, RARA, RASSF1, RASSF10, RASSF6, RBM19, RFC1, ROR1, RPS6KA3, RTEL1, RUNX1, RUNX1T1, S100A4, SALL1, SCT, SDC1, SLC13A2, SLC13A5, SLC19A1, SLCO1B1,
SMARCB1, SMUG1, SOX11, SPAG6, SPG7, SPP1, SRI, STC1, SUB1, SUZ12, SYNGAP1, TAL1, TARP, TERT, TFDP3, TFF1, TFF2, TGFB1, TH, THRA, TLR9, TLX3, TMPRSS13, TNF, TNFRSF8,
TNFSF10, TNFSF13, TNNT1, TP53, TPMT, TRB, TRD, TRG, TRIM13, TSGA10, TSPO, TYR, UROD, USF2, USP9Y, VDR, WT1, XAGE1A, XK, XPO1, YY1, ZAP70, ZNF382
